# Metabolism of xenobiotics by cytochrome P450

Organism: Rattus norvegicus
Source: miEAA, KEGG mature

microRNAs (6):
rno-miR-292-5p rno-miR-132-3p rno-miR-93-5p rno-miR-212-3p rno-miR-290 rno-miR-34a-5p
